Organism: Homo sapiens
Source: Harmonizome dataset GeneRIF Biological Term Annotations
Set type: biological term
Association: gene-biological term associations from literature-supported statements describing functions of genes
Measurement: association by literature curation

Genes (9):
ATP8B1, NR1H4, SLC10A1, ABCB4, ABCB11, ABCB1, ABCC1, PRKCB, PPARA

Set: mdr3
